# ZNF761 (zinc finger protein 761)

Organism: Homo sapiens
Source: ChEA3 tissue library, prostate
Content: genes co-expressed with the factor in samples of this tissue

Co-expressed genes (300):
TPM3P9, ZNF765, ZNF813, ZNF432, PM20D2, SMAD4, ZNF615, ZNF649, ZNF577, GCC2, KLK2, DPY19L3, ZNF841, RAB27B, ZNF585A, AC074141.3, GRK3, SORBS2, NFIB, GK5, BMS1P1, ZNF417, MPDZ, ZNF350, HOMER2,
TAB3, ZNF613, CTD-2224J9.8, SLC15A2, ZKSCAN1, ZNF587, POLR1HASP, RBM47, CD302, CSGALNACT1, LRP2BP, ZNF226, ZNF493, ZNF549, AP000769.1, MRPS31P5, ZNF875, CECR7, ZNF154, SH3BGRL2, DDX17, BEND4, STON1, PIKFYVE, INO80D,
LIFR, TXLNGY, ZNF280D, ZNF808, KIF13B, ZNF529, ARHGEF38, SBF2, RP11-226E21.4, FAM135A, ZBTB20, TSC22D1, FARP1, ZNF559-ZNF177, ZNF528, UHRF2, ZNF321P, AKT3, PDLIM5, ZNF814, ZNF587B, N4BP2L2, UTRN, UTY, ZNF345,
PDXDC1, CTD-2245F17.3, LRCH3, ZNF586, HMGN2P46, TAOK1, ZNF224, ARID1B, FAM13C, PHC3, SYNJ2BP, OR7E47P, FBXO25, LPP, NKTR, LRRC37BP1, ZNF552, SRD5A2, PCMTD1, LRRC37A3, KLK3, PIAS2, RP11-504P24.3, TPTEP1, RBM5,
RGPD5, GARRE1, TTC3, GNE, ZNF606, SUZ12P1, STEAP4, AFF1, SMG1P1, TMPRSS2, MTMR10, NOTCH2NLA, XBP1, MKLN1, ZNF704, RGPD6, HOOK3, CPNE4, RP11-174O3.3, NHLRC2, UBN2, ZNF331, ITGA1, MYO9A, BLTP1,
ATP8A1, KCNJ13, PHF21B, ARHGEF7, SLC35A3, CENPC, EFHC1, AC024560.3, PLA2R1, SMIM31, CPLANE1, GSTM2, EFCAB13, KANSL1L, MAGI2, PDXDC2P, ZNF701, ZNF880, ZNF439, EPC1, ZNF611, RNF103, TMEM178B, ZFP14, CA5B,
DMXL1, CFAP44, PDE3B, ZNF773, PLEKHM3, PNISR, ZNF702P, EMP2, ZNF292, ZNF333, INTS6, HHIP, R3HDM2, PCCA, SMARCA2, GPM6B, DOP1B, ARHGAP12, RHOBTB3, ZNF506, ZNF780B, TIGD1, PARP8, SUGT1, RP11-393I2.2,
SPDYE5, UHRF2P1, ENOSF1, ZNF233, ZNF614, ABCA5, ARMCX4, ARL17B, TPM1, FBXL4, ZNF626, CFLAR, ZNF662, COBLL1, LRRC37A2, HMBOX1, ELK4, TRPV6, SMG1, VPS13C, SPDYE1, OGT, SHPRH, TET2, TXNDC16,
LRCH1, CRYBG1, FRMD4A, NBEA, CASD1, ZNF431, PFN1P2, ANKRD6, TSHZ2, IL1R1, ZDHHC21, MDM4, SLC71A3P, ZNF827, CPLX3, GOLGB1, FAM153B, ALG13, AFDN, CDKL5, ZNF532, SLC25A27, RORA, ABI2, RP11-33B1.1,
B4GALNT2, POU5F2, TET1, RIC3, FGF13, BAZ2B, ANKRD36, MTND4P32, RP11-815J4.6, TIMM23B, TTC6, SOAT1, BCLAF3, VIPR1, USP34, ERVK3-1, PPM1H, LSAMP, TTBK2, TRGC1, LMAN1L, CATSPER2, ZNF264, THADA, PBOV1,
RRN3P1, SMIM8, LONP2, HERC2P9, ZNF708, WDFY3, HLA-L, PHACTR2, CCSER1, ITPR1, CARD8, GPATCH2L, FBXL20, ZNF589, NPHP3, ZNF518A, AC006116.20, ZNF790, LRRC37B, ACSS1, PAPPA, CGNL1, PGM3, MBD5, HAPSTR1,
ZNF235, GTF2IP7, SMAD2, SENP6, MPV17L, CCDC125, SCN7A, HLA-DQA1, GPRASP1, CSPG4P12, CACNB2, CDYL2, RP11-64K7.1, ZNF525, N4BP2, PLEKHA5, GOLGA8N, ZNF737, PARP11, GALNT7, TIAM2, ZNF83, LNPEP, DPY19L2, ZNF891
